microRNA set: mitotic spindle midzone (GO:1990023)
Species: Homo sapiens
Database: miEAA, GO Annotations indirect mature

microRNAs (335):
hsa-miR-548y, hsa-miR-3668, hsa-miR-3611, hsa-miR-548j-5p, hsa-miR-424-3p, hsa-miR-484, hsa-miR-4764-5p, hsa-miR-4761-3p, hsa-miR-3154, hsa-miR-1-3p, hsa-miR-655-5p, hsa-miR-6869-3p, hsa-miR-1289, hsa-miR-30c-1-3p, hsa-miR-30a-3p, hsa-miR-492, hsa-miR-548i, hsa-miR-4753-3p, hsa-miR-5010-3p, hsa-miR-512-3p, hsa-miR-24-3p, hsa-miR-153-5p, hsa-miR-4520-2-3p, hsa-let-7b-3p, hsa-miR-1185-2-3p,
hsa-miR-2277-3p, hsa-miR-4434, hsa-miR-192-5p, hsa-miR-182-5p, hsa-miR-92a-3p, hsa-miR-548as-3p, hsa-let-7a-3p, hsa-miR-888-3p, hsa-miR-579-3p, hsa-miR-3198, hsa-miR-6821-3p, hsa-miR-548ap-5p, hsa-miR-6861-5p, hsa-miR-298, hsa-miR-637, hsa-miR-3134, hsa-miR-8085, hsa-miR-3648, hsa-miR-6788-5p, hsa-miR-378b, hsa-miR-4466, hsa-miR-367-3p, hsa-miR-4284, hsa-miR-378f, hsa-miR-7-5p,
hsa-miR-378d, hsa-miR-6878-5p, hsa-miR-6760-3p, hsa-miR-1972, hsa-miR-548ae-5p, hsa-miR-615-3p, hsa-miR-3166, hsa-miR-1208, hsa-miR-642b-3p, hsa-miR-4700-5p, hsa-miR-7112-3p, hsa-miR-4308, hsa-miR-6503-3p, hsa-miR-493-3p, hsa-miR-1910-3p, hsa-miR-4767, hsa-miR-4793-3p, hsa-miR-664b-3p, hsa-miR-4265, hsa-miR-6165, hsa-miR-302c-3p, hsa-miR-3942-3p, hsa-miR-548ae-3p, hsa-miR-8077, hsa-miR-302b-5p,
hsa-miR-6810-3p, hsa-miR-6730-3p, hsa-miR-4684-5p, hsa-miR-34a-3p, hsa-miR-32-5p, hsa-miR-373-3p, hsa-miR-548aq-5p, hsa-miR-4473, hsa-miR-520f-3p, hsa-miR-7847-3p, hsa-miR-3678-3p, hsa-miR-559, hsa-miR-1226-3p, hsa-miR-1324, hsa-miR-550b-3p, hsa-miR-6869-5p, hsa-miR-211-3p, hsa-miR-6778-5p, hsa-miR-511-3p, hsa-miR-577, hsa-miR-548av-3p, hsa-miR-548b-3p, hsa-miR-335-3p, hsa-miR-7113-5p, hsa-miR-148a-3p,
hsa-miR-548a-5p, hsa-miR-26a-5p, hsa-miR-642a-3p, hsa-miR-190a-3p, hsa-miR-7850-5p, hsa-miR-22-3p, hsa-miR-3692-3p, hsa-miR-548as-5p, hsa-miR-578, hsa-miR-335-5p, hsa-miR-8083, hsa-miR-6732-3p, hsa-miR-620, hsa-miR-539-5p, hsa-miR-6801-3p, hsa-miR-4294, hsa-miR-4535, hsa-miR-6849-3p, hsa-miR-7162-3p, hsa-miR-654-3p, hsa-miR-30d-3p, hsa-miR-148b-3p, hsa-miR-5696, hsa-miR-2392, hsa-miR-517a-3p,
hsa-miR-3163, hsa-miR-548m, hsa-miR-4529-3p, hsa-miR-6499-5p, hsa-miR-4776-5p, hsa-miR-3945, hsa-miR-675-5p, hsa-miR-5693, hsa-miR-548ak, hsa-miR-6507-5p, hsa-miR-19b-3p, hsa-miR-6776-5p, hsa-miR-3165, hsa-miR-3935, hsa-miR-3133, hsa-miR-125a-5p, hsa-miR-6721-5p, hsa-let-7f-1-3p, hsa-miR-548g-3p, hsa-miR-659-5p, hsa-miR-6835-3p, hsa-miR-302c-5p, hsa-miR-548ar-5p, hsa-miR-548am-3p, hsa-miR-4296,
hsa-miR-378i, hsa-miR-548p, hsa-miR-548h-5p, hsa-miR-449b-3p, hsa-miR-3690, hsa-miR-6753-5p, hsa-let-7c-3p, hsa-miR-2467-3p, hsa-miR-19a-3p, hsa-miR-3924, hsa-miR-1827, hsa-miR-410-3p, hsa-miR-5582-3p, hsa-miR-30c-5p, hsa-miR-5689, hsa-miR-548j-3p, hsa-miR-2113, hsa-miR-501-5p, hsa-miR-4728-3p, hsa-miR-25-3p, hsa-miR-6804-5p, hsa-miR-377-5p, hsa-miR-548d-5p, hsa-miR-7160-5p, hsa-miR-4668-5p,
hsa-let-7f-2-3p, hsa-miR-650, hsa-miR-3612, hsa-miR-92b-3p, hsa-miR-96-3p, hsa-miR-330-3p, hsa-miR-562, hsa-miR-6861-3p, hsa-miR-548aj-3p, hsa-miR-548c-5p, hsa-miR-188-5p, hsa-miR-548c-3p, hsa-miR-3911, hsa-miR-5094, hsa-miR-7159-3p, hsa-miR-6765-3p, hsa-miR-4322, hsa-miR-9-5p, hsa-miR-6511a-5p, hsa-miR-629-5p, hsa-miR-101-3p, hsa-miR-1298-3p, hsa-miR-5093, hsa-miR-548x-3p, hsa-miR-191-5p,
hsa-miR-5589-3p, hsa-miR-331-3p, hsa-miR-548o-5p, hsa-miR-1231, hsa-miR-1270, hsa-miR-140-3p, hsa-miR-664a-5p, hsa-miR-320e, hsa-miR-378e, hsa-miR-548w, hsa-miR-6816-3p, hsa-miR-149-5p, hsa-miR-4635, hsa-miR-30e-3p, hsa-miR-548ah-3p, hsa-miR-5007-3p, hsa-miR-7112-5p, hsa-miR-4422, hsa-miR-5683, hsa-miR-665, hsa-miR-4789-5p, hsa-miR-3622b-3p, hsa-miR-1305, hsa-miR-198, hsa-miR-548g-5p,
hsa-miR-29c-3p, hsa-miR-4667-5p, hsa-miR-548ay-5p, hsa-miR-3978, hsa-miR-548l, hsa-miR-1252-5p, hsa-miR-633, hsa-miR-215-5p, hsa-miR-4717-3p, hsa-miR-6788-3p, hsa-miR-378c, hsa-miR-17-5p, hsa-miR-6839-3p, hsa-miR-548k, hsa-miR-4531, hsa-miR-4746-3p, hsa-miR-5011-5p, hsa-miR-584-3p, hsa-miR-6770-5p, hsa-miR-144-3p, hsa-miR-4785, hsa-miR-329-5p, hsa-miR-1825, hsa-miR-378a-3p, hsa-miR-6825-5p,
hsa-miR-422a, hsa-miR-27b-3p, hsa-miR-6086, hsa-miR-4663, hsa-miR-3131, hsa-miR-30c-2-3p, hsa-miR-629-3p, hsa-miR-1911-3p, hsa-miR-548ad-3p, hsa-miR-196a-5p, hsa-miR-4709-3p, hsa-miR-6731-5p, hsa-miR-152-3p, hsa-miR-1260b, hsa-miR-4705, hsa-miR-548aq-3p, hsa-miR-3688-3p, hsa-miR-548aj-5p, hsa-miR-6807-5p, hsa-miR-4257, hsa-miR-6505-3p, hsa-miR-4690-5p, hsa-miR-4516, hsa-miR-5186, hsa-miR-124-3p,
hsa-miR-548av-5p, hsa-miR-8054, hsa-miR-2117, hsa-miR-1288-5p, hsa-miR-186-5p, hsa-miR-378h, hsa-miR-196b-5p, hsa-miR-7155-5p, hsa-miR-4802-3p, hsa-miR-3622a-3p, hsa-miR-5703, hsa-miR-548ab, hsa-miR-6809-3p, hsa-miR-6840-3p, hsa-miR-4786-5p, hsa-miR-548b-5p, hsa-miR-6867-3p, hsa-miR-548au-5p, hsa-miR-6796-5p, hsa-miR-517c-3p, hsa-miR-4794, hsa-miR-6510-5p, hsa-miR-5100, hsa-miR-548f-5p, hsa-miR-1185-1-3p,
hsa-miR-4695-5p, hsa-miR-548am-5p, hsa-miR-8089, hsa-miR-5692a, hsa-miR-98-3p, hsa-miR-6759-5p, hsa-miR-1233-5p, hsa-miR-4277, hsa-miR-29a-5p, hsa-miR-3613-3p, hsa-miR-3662, hsa-miR-1229-3p, hsa-miR-3977, hsa-miR-4769-5p, hsa-miR-4654, hsa-miR-517b-3p, hsa-miR-4713-5p, hsa-miR-4536-3p, hsa-miR-363-3p, hsa-miR-570-3p, hsa-miR-548ad-5p, hsa-miR-4537, hsa-miR-597-3p, hsa-miR-6089, hsa-miR-505-3p,
hsa-miR-942-3p, hsa-miR-548bb-5p, hsa-miR-210-3p, hsa-miR-4648, hsa-miR-551b-5p, hsa-miR-16-1-3p, hsa-miR-1245b-3p, hsa-miR-500a-3p, hsa-miR-548x-5p, hsa-miR-4309
